Organism: Mus musculus
Source: Enrichr library JASPAR PWM Mouse 2025
Set type: genes with a predicted binding motif of a transcription factor near the promoter
Resource: https://jaspar.elixir.no/

Genes (2395):
A1cf, Aadacl4, Abca13, Abcb11, Abcb1b, Abcb4, Abcb8, Abcc1, Abcd2, Abcg4, Abcg5, Abhd16a, Acaa1a, Acad10, Acap1, Acap3, Acbd3, Ace2, Ackr2, Ackr4, Acmsd, Acot1, Acot6, Acot9, Acox2,
Acox3, Acoxl, Acp4, Acr, Acrv1, Acsbg2, Acsm3, Acsm5, Actr10, Actr5, Actr6, Actrt1, Actrt2, Acvr1, Acy3, Adam20, Adam21, Adamts19, Adamts20, Adamts7, Adamtsl1, Adat3, Adcy8, Adcyap1, Add2,
Adgrg1, Adgrg4, Adgrg6, Adgrg7, Adgrl4, Adh7, Adm, Adora2b, Adtrp, Afmid, Agbl3, Agl, Agmo, Agpat4, Agtr1a, Agtr2, Agxt2, Ahcy, Aicda, Aida, Aifm3, Aim2, Aipl1, Ak2, Ak4,
Akap5, Akap8l, Akr1b10, Akt2, Aldh1l1, Aldh3a2, Alg1, Alkbh5, Alkbh7, Alkbh8, ALPP, Alyref, Amh, Amotl1, Ampd3, Amtn, Ang, Angel1, Angptl2, Angptl4, Ank2, Ankdd1b, Ankib1, Ankra2, Ankrd13d,
Ankrd2, Ankrd44, Ankrd45, Ankrd53, Ankrd60, Ano1, Ano8, Anxa2, Aoc1, Aoc2, Aoc3, Ap2b1, Apbb3, Aplnr, Apoa2, Apoc2, Apol6, Apol7a, Aqp11, Aqp3, Aqp8, Arcn1, Areg, Arfip1, Arhgap22,
Arhgap26, Arhgap28, Arhgap36, Arhgap6, Arhgap8, Arhgap9, Arhgef11, Arhgef26, Arhgef38, Arl13a, ARL17B, Arl5c, Armc5, Armcx3, Armh1, Armh2, Arpc1b, ARPIN-AP3S2, Arsj, Artn, Arx, Asb2, Ascl3, Asgr1, Asic3,
Aspdh, Aspg, Atad2b, Atat1, Atf6, Atf6b, Atg4a, Atg5, Atl3, Atmin, Atp10a, Atp13a3, Atp1a4, Atp2c2, Atp5f1c, Atp5f1e, Atp5mc2, ATP5MGL, Atp6v1d, Atp6v1e1, Atp6v1f, Atp6v1g3, Atraid, Atxn2, Atxn7,
Atxn7l2, AU040320, Aurkaip1, Avpr1b, Awat1, Axdnd1, Axin1, Azin2, B3galt2, B3galt5, B3gat3, B3gnt9, B4galnt1, B4galnt2, B4galt7, Bacc1, Bace2, Batf2, Bbs12, Bcap29, Bcl10, Bcl11b, Bcl2a1a, Bcl2l12, Bclaf3,
Bco1, Becn2, Bglap, Bicra, Bik, Bloc1s6, Blvra, Bmerb1, Bola1, Bpgm, Bpifc, Brcc3, Brd9, Brk1, Brms1l, Brsk1, Btaf1, Btbd2, Btbd6, BUB1B-PAK6, Bzw1, C1qtnf5, C1ra, C1rl, C4a,
C8b, C8g, Cabcoco1, Cabp2, Cabp5, Cacfd1, Cacna1a, Cacna1d, Cacna1h, Cadps2, Calca, Calcoco2, Calml3, CALML5, Caln1, Camk2a, Cand1, Capn10, Capn11, Capn3, Capza1, Capza3, Cpb2, Card11, Cask,
Cass4, Catsper4, Catsperz, Cavin4, Cblif, Cbr1, Cbx5, Cby2, Cby3, Ccdc106, Ccdc12, Ccdc120, Ccdc134, Ccdc136, Ccdc146, Ccdc150, Ccdc159, Ccdc17, Ccdc174, Ccdc178, Ccdc187, Ccdc195, Ccdc198, Ccdc201, Ccdc25,
Ccdc30, Ccdc42, Ccdc62, Ccdc68, Ccdc74a, Ccdc78, Ccdc83, Ccdc86, Cckar, Ccl17, CCL21, CCL23, Ccl24, Ccl27a, Ccn6, Ccnd3, Ccndbp1, Ccng1, Ccni, Ccno, Ccr1, Ccser1, Cd109, Cd163, Cd1d1,
Cd200r1, Cd207, Cd209a, Cd244a, Cd24a, Cd300lb, Cd300ld, Cd300lf, Cd37, Cd48, Cd5, Cd59a, Cd69, Cd7, Cd86, Cd99l2, Cda, Cdan1, Cdc45, Cdc5l, Cdc6, Cdca8, Cdh17, Cdh19, Cdhr5,
Cdk2ap1, Cdk2ap2, Cdpf1, Cdr2l, Cdx4, Ceacam19, Ceacam20, Cebpe, Cebpzos, Cela3a, Cenpp, Cep112, Cep164, Cep295nl, Cers1, Cers2, Cers6, Ces1g, CES2, CES3, Cetn1, Cfap107, Cfap161, Cfap210, Cfap263,
Cfap299, Cfap300, Cfap52, Cfap92, Cfap97d1, Cfi, Cfl2, Chaf1a, Chchd2, Chchd2l2, Chd9, Chdh, Chek2, Chga, Chia1, Chmp7, Chrdl2, Chrm4, Chrm5, Chrna2, Chrnb4, Chst7, Chtf18, Cib1, Cic,
Ciita, Cilp, Cimap1a, Cimap1d, Cinp, Cirop, Ciroz, Cisd2, Cisd3, Cish, Clca2, CLCA4, Clcnka, Cldn18, CLDN34, Clec2d, CLEC4C, Clec4d, Clec4e, Clec4f, Clic5, Clip4, Clmp, Cln5, Clns1a,
Clps, Clpsl2, Clpx, Clrn2, Clstn1, Cltrn, Cmas, Cmc4, CMTM2, Cmtm6, Cnga1, Cnga2, Cnga3, Cngb3, Cnn2, Cnn3, Cnnm4, Cnot6, Cnot7, Cnot8, Cnpy4, Cntfr, Cntn3, Coa5, Coil,
Col4a3, Col4a4, Cops3, Coq3, Coq4, Coq5, Coro2b, Cox5b, Cpa4, Cpne9, Cpsf3, Cpsf6, Cpt1c, Cpvl, Cpxcr1, Cracr2b, Creb3l4, Crhbp, CRIPTO3, Crisp3, Crx, Cryba4, Crym, Cs, Csdc2,
Csmd2, Csn1s1, Csnk1e, Csrnp3, Csrp1, Cst3, Csta1, Cstf2t, Cstl1, CT45A10, CTAG1B, Ctbs, Ctdp1, Ctdsp1, Ctdsp2, Ctdspl2, Cthrc1, Ctla4, Ctsg, Ctsh, Ctss, Cttnbp2, Ctu1, Ctxn2, Ctxnd2,
Cul2, Cuta, Cwc22, Cwf19l1, Cwf19l2, Cxadr, Cxcl10, Cxcl9, Cxcr2, Cxcr3, Cxxc1, Cxxc5, Cyfip1, Cylc1, Cyp19a1, Cyp1a1, Cyp1b1, Cyp27a1, CYP2A7, CYP3A5, CYP4F12, CYP4F2, CYP4F8, Cytl1, Dab2,
Dact2, Dad1, Daglb, Dalrd3, Daw1, Dazap1, Dbi, Dcaf17, Dcdc2c, Dck, Dcph1, Dcst1, Dcst2, Dct, Dctn2, Dctn5, Dcun1d1, Ddah2, Ddx19b, Ddx27, Ddx55, Ddx56, Deaf1, Dedd, Defa6,
DEFB128, DEFB131B, DEFB132, DEFB136, DEFB4B, Degs1, Degs2, Depdc1b, Desi2, Deup1, Dffa, Dgat1, Dgkb, Dgkk, Dhcr24, Dhdds, Dhrs2, DHRS4L2, Dhx57, Dhx8, Dido1, Dip2c, Dkk1, Dkk3, Dkk4,
Dlc1, Dlg1, Dlx2, Dmac1, Dmac2, Dmap1, Dmrta1, Dmrtc2, Dmtf1, Dnaaf6, Dnah3, DNAH7, Dnajb8, Dnajc15, Dnajc18, Dnajc5b, Dnajc8, Dnase1, Dnase2a, Dnlz, Dnpep, Dntt, Doc2a, Dock1, Dohh,
Dok7, Dop1a, Dpep1, Dpep2, Dph1, Dpp10, Dpp9, Dpt, Dpys, Drc12, Drc5, Drd3, Drd4, Dscam, Dscaml1, Dsg1a, Duoxa2, Dusp21, Dydc2, Dynlrb1, DYNLT2, Dytn, Eaf1, Ear3, Ebf4,
Ecd, Echs1, Ecrg4, Edar, Edc4, Edem2, Efcab10, Efemp2, Efhb, Egfl6, Ehd2, Ehhadh, Eif1ax, Eif2b4, EIF3CL, Eif4e, Elk4, Elmo1, Elp6, Enpp3, Entpd4, Epb41l5, Epcam, Epgn, Ephx2,
Ephx3, Ephx4, Epn3, Eps8l1, Eps8l2, Eqtn, Eras, Erc2, Ercc3, Erh, Erich6b, Erlin2, Ermard, Ermn, Ern2, Ero1a, Errfi1, ERVFRD-1, Esd, Esr1, Etnppl, Evc, Exoc1l, Exosc2, Exosc4,
Exosc6, Exosc7, Ext2, Ezh2, F13b, F2rl1, F2rl3, Faap100, Fabp12, Fabp3, Fabp4, Fabp7, Fabp9, Fadd, Fads6, Fam110a, Fam111a, Fam13c, Fam149a, Fam151a, FAM156A, Fam167a, Fam168a, Fam177a, Fam217a,
Fam234a, FAM236B, Fam237b, Fam246a, FAM72D, FAM90A19, FAM9B, Fasn, Fat4, Fbf1, Fbln1, Fbxl15, Fbxl19, Fbxo15, Fbxo47, Fbxo7, Fbxw20, Fcer1g, Fcgrt, Fdx2, Fem1c, Fen1, Fez2, Ffar4, Fgf12,
Fgf3, Fgf4, Fgf5, Fgfr1op2, Fgfr3, Fgfr4, Fgfrl1, Fgg, Fggy, Fgl2, Fhl2, Figla, Fignl1, Filip1l, Fkbp15, Flna, Flvcr2, Fmo4, Fmod, Fmr1nb, Fndc9, Foxg1, Foxn4, Foxo1, Foxp1,
Fpr2, Fras1, FRG2C, Frmd4a, Frmd8, Frrs1, Fry, Fscn1, Fstl5, FTL, Ftsj3, Fuca1, Fut9, Fxyd1, Fxyd4, Fzd4, Fzr1, Gab3, Gabra6, Gabrg1, Gad1, Gal3st3, Galnt11, Galnt6, Galntl6,
Galp, Gapdh, Gata6, Gatad2a, Gatc, Gbe1, Gbp2, Gbp4, Gbp6, Gclc, Gcnt3, Gde1, Gdf15, Gdpgp1, Gemin2, Gfi1, Gfpt1, Gfpt2, Ggcx, Ggh, Ggt5, Gigyf1, Gimap5, Gimap8, Gjd4,
Gli3, Glyat, Gmfb, Gmnn, Gmpr2, Gna12, Gna15, Gng10, Gng12, Gng4, Gngt1, Gnptg, GOLGA8B, Golph3l, Golt1a, Gorasp1, Gosr1, Got1l1, Got2, Gp2, Gpatch3, Gpatch4, Gpbp1l1, Gpkow, Gpm6a,
Gpnmb, Gpr141, Gpr143, Gpr146, Gpr149, Gpr152, Gpr155, Gpr157, Gpr15lg, Gpr160, Gpr17, Gpr26, Gpr33, Gpr34, Gpr39, Gpr4, Gpr55, Gpr63, Gpr75, GPR75-ASB3, Gprc6a, Gpsm2, Gpx3, Gramd1c, Grep1,
Gria1, Grm8, Grtp1, Gsdma, Gsdmc, Gsdme, Gsg1, Gsta5, Gstm3, Gsto1, Gstp1, GTF2H2C, Gtpbp10, Guca1b, Gucy1a1, Gucy1a2, Gucy2d, Gxylt2, Gzmb, H1f3, H2ab2, H2ac21, H2ac4, H2al3, H2bc13,
H2bc4, H4C15, Habp2, Hadh, Hao1, Hapln2, Has3, Haspin, Haus2, Haus7, Havcr1, Havcr2, Hbq1a, Hcls1, Hcn1, Hcrt, Hdac11, Hdx, Heatr3, Hepacam2, Herc6, Hes7, Hesx1, Hexim2, Heyl,
Hgd, Hgsnat, Hhla1, Higd1b, Hint3, HLA-DMB, HLA-DQB2, Hmbs, Hmg20a, Hmgcl, Hmgn3, Hnrnpab, Hnrnpc, Hnrnph2, Hnrnpl, Homez, Hoxa4, Hoxa5, Hoxb3, Hoxb5, Hpdl, Hpgds, Hrnr, Hs6st2, Hsd11b1,
Hsd17b10, Hsd17b8, Hsd3b1, Hsf5, Hsp90aa1, Hspa12b, Hspa1b, Hspb6, Htr2c, Htr4, Htr7, Hyal4, Iah1, Iars1, Ice2, Id1, Idi2, Ifi211, Ifi35, Ifit2, Ifit3, Ifna7, Ifnl2, Ifnlr1, Ift20,
Ift46, Ift70b, Igfals, Igfbp4, Igsf6, Igsf9, Ikzf3, Il12rb2, Il17rb, Il17rc, Il1b, Il1f10, Il1rapl2, Il20, Il21, Il22, Il25, Il2ra, Il36g, Il4, Il7, Inafm2, Ing4, Inhca, Inip,
INS, Ints6l, Ipmk, Ipo13, Ipo4, Iqcf1, Irak2, Irgm1, Irx6, ISOC2, Itga2, Itga2b, Itga6, Itgax, Itgb1, Itgb4, Itih3, Itk, Itm2b, Itpkb, Itpkc, Itprid2, Itpripl1, Izumo1r, Izumo2,
Izumo3, Jade1, Jkamp, Jmjd1c, Josd2, Jpt2, Jund, Kansl1, Kansl3, Kash5, Kbtbd12, Kcna2, Kcnc1, Kcne4, Kcnh7, Kcnh8, Kcnip1, Kcnj14, Kcnj8, Kcnk18, Kcnk2, Kcnk5, Kcnk6, Kcnmb3, Kcnmb4,
Kcnn4, Kcnq2, Kcnv1, Kctd14, Kdf1, Kdm4c, Kdm5b, Kdsr, KHDC1L, Kif20b, Kif2b, Kif5b, Kifap3, Kin, KIR2DL4, Kiss1, Klhl40, Klhl5, Klk1, Klk6, Klrb1, Klrc1, Klrd1, Kmt5a, Kng1,
Kprp, Kptn, Krt18, Krt28, Krt33a, KRT6C, KRTAP10-11, KRTAP13-2, KRTAP13-3, Krtap3-3, Krtap4-1, KRTAP4-3, KRTAP4-5, Krtap5-2, Kyat3, L1td1, Lama4, Lamb3, Lamtor5, Large2, Lbx2, Lcat, Lck, Lcn8, Lcp2,
Ldb2, Ldlr, Ldlrad4, Lemd1, Leprot, Lgals3, Lgi3, Lhfpl3, LILRB5, Limd1, Lims2, Lin9, Lmbr1, Lmbrd1, Lmntd1, LOC107987479, LOC112694756, Lonrf3, Loxl2, Lpo, Lrfn3, Lrig2, Lrp12, Lrp6, Lrrc15,
Lrrc17, Lrrc26, Lrrc32, LRRC37A2, Lrrc4, Lrrc51, Lrrc52, Lrrc61, Lrrc7, Lrrc74a, Lrrc9, Lrsam1, Lsm14a, Lsm4, Ltbp4, Lxn, LY6S, LY75-CD302, Ly9, Ly96, Lyl1, Lynx1, Lypd4, Lyst, Lztr1,
Lzts2, Mafk, Magea10, Mageb16, Mageb2, Mageb6-ps, Magix, Map2k5, Map2k7, Map3k15, Map3k19, Map3k21, Map3k8, Map4k5, Mapk1ip1l, Mapkbp1, Mapre2, Marcol, Mars2, Masp2, Mast3, Matk, Maz, Mblac1, Mboat2,
Mc1r, Mc2r, Mc4r, Mcf2, Mcm7, Mcoln3, Mcts1, Mdga1, Meak7, Med10, Med12, Meig1, Meikin, Meiob, Men1, Mertk, Mettl16, Mettl6, Mfap2, Mfsd6l, Mgam2-ps, Micos10, Micu2, Mien1, Mier1,
Mindy4, Minpp1, MIURF, Mlph, Mlst8, Mmachc, Mmd2, Mmel1, Mmp13, Mnmip1, Mocos, Mon1b, Morc1, Morn2, Mospd3, Mpeg1, Mplkip, Mpp4, Mrgbp, Mrgprd, Mrgprg, Mrgprx1, Mrpl13, Mrpl20, Mrpl24,
Mrpl30, Mrpl34, Mrpl36, Mrpl37, Mrpl40, Mrpl53, Mrps2, Mrps27, Mrps34, Mrps35, MS4A6A, Ms4a8a, Msantd5, Msn, Msrb1, Mt4, Mterf1a, Mtfp1, Mtfr1, Mthfd1, Mtif2, Mtpap, Mtres1, Muc13, Muc5ac,
Mx1, Mybphl, Mycbp, Mycn, Mydgf, Myh14, Myh3, Myh7, Myl10, Myo10, Myo18a, Myo1e, Myocd, Myod1, Myof, Myorg, Myoz1, Mypn, Naa15, Nagk, Nags, Nanos3, Nanp, Nat8, Ncdn,
Nckipsd, Ncmap, Ncor1, Ncr1, Ndel1, Ndrg3, Ndst3, Ndufa2, Ndufa3, Ndufa5, Ndufab1, Ndufaf1, Ndufaf4, Ndufb5, Ndufb6, Ndufs6, Ndufs7, Ndufv3, Nedd8, Neil2, Neil3, Nek1, Nek2, Nelfa, Neu4,
Nfkbil1, Nhlrc1, Nhlrc4, Nif3l1, Nifk, Nin, Ninl, Nipsnap3a, Nisch, Nit1, Nkpd1, Nln, Nlrc4, Nlrp10, Nlrp1a, Nlrp3, Nlrp4e, Nlrp9b, Nmbr, Nol12, Nol6, Nol8, Nom1, Nop2, Notch2,
Npepl1, Npff, Nphs1, Npm2, Nppc, Npr2, Nprl3, Npy1r, Nr0b1, Nr4a1, Nrdc, Nrip2, Nrm, Nrp1, Nsmce3, Nsun7, Nt5m, Ntsr1, Nudt11, Nudt13, Nudt14, Nudt22, Nudt9, Nuf2, Numa1,
Numbl, Nup133, Nup50, Nutf2, Nxph1, Oas1b, Obp2b, Oc90, Ociad1, Ocln, Ocm, Ogfod2, Ogt, Olfm3, Olfml1, Ooep, Opn4, Oprd1, Or10a2, Or10a3, Or10ad1, OR10AG1, Or10q1, Or10w1, Or10x1,
OR11A1, Or11h4, Or11h7, Or13c3, OR13C8, OR14A2, OR14C36, Or14j1, OR1F1, Or1j4, Or1s2, OR2A1, Or2a14, OR2A2, Or2ag2, OR2AJ1, OR2AK2, OR2AP1, Or2d2, Or2h1, Or2i1, OR2T5, Or2w1, Or2w3, Or2y1,
OR4A16, Or4b1, Or4c12, Or4c15, OR4C16, Or4c3, OR4C45, OR4C46, OR4C6, Or4d10, Or4d2, Or4e1, Or4e2, Or4f6, Or4k15, Or4n5, Or4q3, Or4s2, OR4X2, Or51b6, Or51d1, Or51f1, Or51g1, Or51i2, Or51q1,
Or52a5, Or52b6, Or52d1, OR52I1, Or52m1, Or52n2, Or52n4, Or56a4, Or56b1, Or56b2, OR56B4, Or5a1, OR5AC2, Or5al1, Or5an1, Or5ap2, Or5b12, OR5B2, Or5b21, Or5b3, Or5d18, Or5d3, OR5H15, Or5i1, Or5k3,
OR5K4, OR5M1, Or5m9, OR5P2, OR5P3, OR5T2, OR5T3, Or5v1, OR5W2, Or6b3, Or6c6, Or6c70, Or6f1, Or6s1, OR7A17, OR7C2, OR7E24, OR7G1, OR7G2, Or8a1, Or8d2, Or8d4, OR8G3, OR8G5, OR8H3,
Or8j3, Or8k3, OR8K5, Or8u3, Or9a2, Or9a4, OR9G9, Or9i1, Or9q1, Orm2, Osbp2, Osbpl11, Osbpl1a, Osbpl2, Osgepl1, Osgin1, Osmr, Otc, Otop2, Otud5, Ovol1, Oxct1, Oxct2a, P2ry14, P2ry2,
Pabpc1l2b, Pabpc6, Pabpn1, Pacsin1, Padi2, Padi6, Pafah2, Pah, Paip2, Paip2b, Palb2, Palm, Palmd, Pam16, Pars2, Patl2, Pax3, Pbld1, Pcca, Pcdh10, Pcdha11, Pcdha9, Pcdhb1, Pcdhb14, Pcdhb5,
Pcdhga10, Pcdhga12, Pcdhga2, Pcdhga7, Pcgf6, Pck1, Pclaf, Pcna, Pcnp, Pcnx2, Pcnx4, Pcolce2, Pcp4l1, Pcyt1a, Pde1a, Pde4b, Pde5a, Pde6h, Pdgfc, Pdgfd, Pdk4, Pdlim7, Pdpk1, Pds5b, Pdss1,
Pdzd2, Pdzd7, Pdzrn4, Percc1, Pex16, Pex19, Pex26, Pex39, Pfdn2, Pfkfb2, Pfkfb4, Pfkl, Pgap1, Pgap4, Pgbd1, Pgm2l1, Pgrmc1, Phactr1, Phactr3, Phax, Phc2, Phf11, Phf19, Phka1, Phlpp1,
Phlpp2, Phospho1, Phospho2, Phtf1, Pias3, Pid1, Pigb, Pigbos1, Pigl, Pigm, Pigq, Pigyl, Pik3ip1, Pik3r4, Pikfyve, Pinx1, Pitrm1, Pitx3, Pkdrej, Pkhd1, Pkia, Pkn1, Pkn2, Pla2g1b, Pla2g4f,
Plaat3, Plaat5, Plac8l1, Plb1, Plcb4, Plcg1, Plcz1, Plekha4, Plekhm2, Plekhs1, Plin5, Plk4, Plpbp, Plppr5, Plscr1, Plvap, Pmel, Pmfbp1, Pmp2, Pnisr, Pnkd, Pnliprp2, Pnpo, Poc1a, Polg2,
Polh, Poli, Polr1d, Polr1g, Polr2e, Polr3b, Pom121, Popdc2, Postn, Pot1a, Potefam1, Pou2af2, Pou3f3, Pou6f2, Ppef2, Ppfia4, Ppil3, Ppm1a, Ppm1d, Ppm1h, Ppp1ca, Ppp1r13l, Ppp1r15a, PPP1R2B, Ppp1r9b,
Ppp2r2d, Ppp4r3b, Ppp4r3c1, Ppp4r4, Ppp6r2, Ppt1, Ppwd1, Pram1, PRAMEF7, Prdm10, Prdm12, Prdm14, Prdm5, Prdx5, Prelid1, Prelid2, Prelid3b, Prex1, Prkag3, Prkar2b, Prkcq, Prkd2, Rax, Prl, Prmt1,
Prmt3, Prmt7, Prnp, Proc, Proser3, Prpf19, Prps1l1, Prr15l, Prr16, PRR23B, Prr27, Prr30, Prr7, Prrg2, Prss2, Prss51, Psen1, Psma8, Psmb11, Psmd5, Psmd6, Psme2, Ptcd2, Ptch2, Pter,
Ptges, Ptgfr, Ptpmt1, Ptpn13, Ptpn21, Ptpn4, Ptpn6, Ptpn9, Ptprr, Ptpru, Ptrh2, Pttg1, Pttg1ip, Ptx4, Pum1, Pum2, Pvr, PWWP4, Pxdn, Pxmp2, Pycard, Pycr2, Pygl, Pyroxd1, Pzp2,
Qprt, Qrfpr, Qtrt1, R3hdm2, Rab28, Rab33b, Rab5a, Rabep2, Rabggta, Rabl6, Rack1, Rad9b, RAET1G, Rag2, Rai14, Ramp2, Rap2b, Rapgef4, Rapgef5, Rapgefl1, Rasgef1b, Rassf9, Rbbp8, Rbm12b1, RBMY1D,
Rc3h1, Rcan1, Rdh16, Rec8, REG1A, REG1B, Rexo2, Rfc2, Rflnb, Rgn, Rgs4, Rgs6, Rgsl1, Rhot2, RIMBP3C, Rims4, Ripor2, Rmdn1, Rmi2, Rmnd1, Rnase10, Rnase12, Rnaseh2c, Rnf151, Rnf167,
Rnf216, Rnf26, Rnf32, Rnf8, Robo4, Rogdi, Rora, Rpf2, Rpgrip1, Rpl5, Rpp30, Rprd1b, Rps11, Rps19bp1, Rps2, Rps27l, Rps6ka6, Rps6kl1, Rps7, Rpusd1, Rtkn2, Rtl8c, Rtp3, Runx2, Rusc2,
Rusf1, Rwdd2b, Rwdd3, Rxrg, S100a2, S100a3, S100a8, S100a9, S1pr3, Sack1e, Sack1h, Samd7, Samm50, Sap18, Sarnp, Sash1, Saxo1, Saxo5, Saysd1, Sbds, Sbk1, Sbk2, Scaf1, Scamp4, Scap,
Cd36, Scarb2, Scarf2, Scart1, Scfd1, Scg3, Scgb1a1, Scgb3a2, Schip1, Scimp, Scin, Scn1a, Scn2a, Scn4a, Scn9a, Sco2, Scoc, Scrn2, Sde2, Sdr16c5, Sdr9c7, Sdsl, Sec14l3, Sec14l4, Sec14l5,
Sec23b, Secisbp2l, Sectm1b, Selenoi, Selenok, Selenop, Selplg, Sema4b, Sema4g, Sema6a, Senp2, Sephs2, SERPINA1, Serpina1f, SERPINA3, SERPINB1, SERPINB3, Serpinb6a, Serpinb9, Serpinc1, Serpind1, Serpine3, Serpinf2, Serping1, Sf3a1,
Sf3a3, Sf3b4, Sf3b5, Sfi1, Sftpd, Sfxn3, Sgip1, Sgk3, Sgo1, Sgpp2, Sgtb, Sh2d1a, Sh3d19, Sh3gl3, Sh3rf2, Sh3tc1, Shank2, Shbg, Shd, Shisal2a, Shld1, Shmt1, Shroom1, Siah3, Sidt1,
Siglec1, Sin3b, Sirpb1a, Six1, Ska1, Ski, Skp1, Slamf1, Slamf9, Slc11a2, Slc12a1, Slc12a6, Slc15a1, Slc16a12, Slc16a14, Slc17a3, Slc17a4, Slc17a7, Slc17a8, Slc18a3, Slc1a3, Slc1a7, Slc22a1, Slc22a7, Slc22a8,
SLC22A9, Slc24a4, Slc25a10, Gda, Slc25a19, Slc25a2, Slc25a23, Slc25a28, Slc25a3, Slc25a39, Slc26a5, Slc26a9, Slc27a6, Slc28a2, Slc29a3, Slc30a3, Slc30a8, Slc31a1, Slc35a4, Slc35c1, Slc37a4, Slc38a1, Slc38a5, Slc39a10, Slc39a5,
Slc39a8, Slc3a2, Slc44a4, Slc45a2, Slc4a1ap, Rft1, Slc5a7, Slc5a9, SLC60A2, Slc61a1, Slc6a16, Slc6a19, Slc6a2, Slc6a20b, Slc7a4, Slc7a6os, Slc9a1, Slc9a8, SLCO1A2, Slco2a1, SLFN12L, Slfn5, Slitrk5, Slpi, Slx4,
Smco1, Smg1, Smg8, Smim13, Smim20, Smim30, Smim33, Smim34, Smim40, Smlr1, Smpd2, Smpdl3a, Smtn, Smtnl1, Smug1, Sncb, Snrpa1, Sntb2, Snupn, Snx17, Snx19, Snx21, Snx24, Snx31, Snx32,
Snx6, Sorcs2, Sp8, Spaca3, Spaca7, Spag4, Spag5, Spag6, Spam1, Sparc, Spata13, Spata3, SPATA31F1, Spata31h1, Spata45, Spata6l, Spata7, Spats2l, Spcs2, Spcs3, Spef2, SPIN2B, Spink4, Spint1, Spint4,
Spmap1, Spmip2, Spmip9, Spns1, Spon2, Spop, Sppl2a, Spsb2, Sptan1, Spz1, Srgn, Srp9, Srpk3, Srrm4, Srsf1, Ssc4d, Sspn, SSX4B, ST20-MTHFS, St3gal6, St6galnac2, St7l, Stab2, Stag2, Stam,
Stard10, Stard8, Sting1, Stk25, Stk35, Stk38, Stk38l, Stk4, Stmn2, Strc, Strip2, Stx18, Stx1a, Stx7, Suclg1, Sult1b1, SULT1C4, Sult2a1, Sumf1, Svep1, Svs3a, Sycp2l, Sycp3, Syt12, Syt2,
Sytl4, Sytl5, Szrd1, T, Taar5, TAAR8, Tac4, Tacc2, Tacc3, Tada2a, Taf1b, Taf6, Tank, Tas2r139, TAS2R14, Tas2r146-ps1, TAS2R3, Tbata, Tbc1d13, Tbc1d19, Tbc1d2, Tbcd, Tbrg1, Tbx19, Tbxas1,
Tcaf2, Tcaim, Tceal6, Tceal7, Tceanc, Tcerg1, Tcf7l2, TCL1B, TCP10L, TCP11X1, Tdrd12, Tecpr2, Tedc1, Teddm1a, Tef, Tekt1, Tepsin, Terb2, Tex11, Tex13d, Tex19.1, Tex261, Tex35, Tex9, Tfap2e,
Tff1, Tgfb2, Tgfbr1, Tgfbr3, Th, Thap1, Themis2, Thg1l, Thnsl1, Thnsl2, Thoc2, Thoc7, Thrsp, Thy1, Tifa, Timcc, Timeless, Timm10, Timm17a, Timm22, Timm29, Timm50, Timm8a1, Tinagl1, Tincr,
Tjp3, Tk1, Tlr2, Tm4sf1, Tm4sf20, Tmc4, Tmc5, Tmc6, Tmc8, Tmed3, Tmem106c, Tmem120b, Tmem129, Tmem135, Tmem139, Tmem140, Tmem147, Tmem160, Tmem164, Tmem179b, Tmem181a, Tmem185a, Tmem192, Tmem203, Tmem205,
Tmem207, Tmem210, Tmem213, Tmem236, Tmem237, Tmem259, Tmem260, Tmem267, Tmem270, Tmem33, Tmem39a, Tmem44, Tmem45a, Tmem50a, Tmem53, Tmem63a, Tmem65, Tmem71, Tmem74b, Tmem80, Tmem92, Tmem94, Tmie, Tmigd1, Tmod3,
Tmod4, Tmprss11f, Tmprss15, Tmprss2, Tmprss7, Tmprss9, Tmt1a, Tnfaip1, TNFRSF10D, Tnfrsf14, Tnfrsf4, Tnfsf13b, Tnfsf4, Tnfsf8, Tnnc1, Tnni2, Tnni3, Tnp1, Tnrc6a, Tnxb, Tollip, Tpgs1, Tpi1, Tppp2, Traf3ip2,
Traf3ip3, Traf7, Trafd1, Trappc3l, Trappc4, Treml2, Triap1, Trim10, Trim13, Trim14, Trim21, Trim40, Trim43b, Trim44, Trim47, Trim5, TRIM6-TRIM34, Trim63, Trim66, Trim72, Trip13, Trmt10a, Troap, Trp53inp2, Trpc1,
Trpc5os, Trpc7, Trpt1, Trpv1, Trrap, Tsc22d4, Tsen2, Tsks, Tspan14, Tspan3, Tspan32, Tsr1, Tsr3, Tstd1, Ttbk1, Ttc21a, Ttc21b, Ttc22, Ttc23, Ttc33, Ttc38, Ttc6, Tti1, Tti2, Ttll4,
Ttll8, Ttpa, Ttpal, Tuba1b, TUBA3C, Tufm, Txnl1, Tyw2, Uap1l1, Ubash3a, Ube2e2, Ube2i, Ube2l6, Ube2q2, Ube2s, Ube2z, Uba52, Ubl4a, Ubl7, Ubtfl1, Uchl3, Ucn3, Ufd1, Ufm1, Uggt1,
Ugt1a1, UGT1A3, Ugt1a6a, Ugt1a7c, Ugt2a2, Ugt2a3, Umodl1, Unc13a, Unc13d, Unc50, Upk3b, Upp2, Urgcp, Uri1, Urm1, Urod, Usf1, Usp11, Usp24, Usp32, Usp35, Usp39, Usp9y, UTP14C, Utp15,
Uxt, Vac14, Vav1, Vav3, Vcam1, Vcan, Vdac1, Vgll3, Vhl, Vma21, Vmo1, VN1R4, VN1R5, Vpreb1a, Vps25, Vps39, Vps50, Vps72, Vps8, Vrk3, Vrtn, Vsig1, Vta1, Vtcn1, Vwa3b,
Vwce, Vwf, Vxn, Was, Wbp2, Wdr1, Wdr20, Wdr4, Wdr5b, Wdr7, Wdr83, Wdr86, Wdsub1, Whamm, Wipf2, Wrnip1, Wscd1, Wscd2, Wwtr1, Xbp1, Xcl1, Xcr1, Xkr9, Xkrx, Xpnpep1,
Xpo4, Xpo5, Rad51, Xrcc5, Xrn1, Yeats2, Yipf2, Yipf3, Ylpm1, Ypel1, Ypel4, YY1AP1, Zbbx, Zbtb12, Zbtb20, Zc3h10, Zc3h13, Zc3hc1, Zcchc12, Zcchc24, Zcchc4, Zcwpw2, Zdhhc3, Zdhhc7, Zfand4,
Zfp260, Zfp367, Zfp385a, Zfp428, Zfp523, Zfp532, Zfp536, Zfp541, Zfp62, Zfp638, Zfp641, Zfp672, Zfp691, Zfp770, Zfp775, Zfp821, Zfp865, Zfp92, ZG16B, Zkscan14, Zkscan4, Zmat2, Zmat4, Zmym6, Zmynd15,
ZNF160, ZNF180, ZNF233, ZNF266, ZNF282, ZNF34, ZNF358, ZNF429, ZNF44, ZNF561, ZNF605, ZNF724, ZNF780A, ZNF845, ZNF850, ZNF892, Zscan2, Zscan26, Zswim8, Zup1

Gene set: VDR
